Organism: Homo sapiens
Source: ChEA3 tissue library, osteoblast
Content: genes co-expressed with the factor in samples of this tissue

Co-expressed genes (300):
AURKB, PKN3, NCAPH, MASTL, KIF2C, KIF22, LIG1, POLA2, MCM7, TUBB4B, GINS1, FANCD2, RACGAP1, FANCI, ASF1B, TRAIP, RECQL4, CDCA8, TACC3, FANCG, MELK, PLK1, ZWINT, NRGN, CDCA5,
TIMELESS, MCM3, NCAPD2, H2AX, RRM2, KIF4A, HMGN2, ABI3, BUB1, CDK2, SACK1D, FOXM1, KPNA2, UBE2C, XRCC6, NUP85, GINS4, TUBA1B, PTMA, TRIP13, WDR62, CDC45, TPX2, RAD54L, HASPIN,
BIRC5, RFWD3, E2F1, ZYG11A, CDC20, DEPDC1B, KIFC1, GTF3C5, POLD1, TUBG1, RRM1, POLE3, CCNA2, NUP93, DHFR, DBF4B, MCM2, NUP210, NUP107, TYMS, CHAF1B, EME1, ORC1, PA2G4, THOP1,
CDC25A, TDP1, CCNB1, MSH2, CKAP2L, E2F2, PRC1, NUSAP1, GTSE1, SPAG5, HJURP, SSRP1, CCNB2, HAUS5, DNA2, PRMT5, RFC3, TTK, EXOSC2, CEP72, NCAPH2, BUB1B, BLM, SAE1, KIF20A,
SF3A3, DCAF15, ECT2, CDCA7, CDC25C, RFC5, CADM4, HERC5, SMARCB1, SUMO3, TEDC2, WDR76, DDX39A, RBMX, JPT1, STMN1, CENPO, UCP2, CSE1L, EIF4A3, PPP2R5D, SLC37A4, TK1, EFTUD2, POLR2D,
MCM5, CCNF, MYRF, POC1A, RMI2, AC004381.6, SLC25A10, PFAS, FN3KRP, MTFR2, SUV39H1, RBBP7, SCN4B, CDCA4, WRAP53, NDC1, CDT1, GEMIN4, INCENP, RAD51, RUVBL2, CIP2A, TRAP1, TCOF1, TOE1,
HDAC3, RAD18, CLDN5, HDGF, APOBEC3B, TMPO, PM20D2, KLHL23, GINS3, PARP2, RANGAP1, PRR11, RPA1, USP39, EHD4, PRPF19, NLRP3, DIPK1B, KCNAB3, ILF2, PCNA, STIL, PPIA, CKMT1A, PSMD3,
LRRC45, RHBDL3, MACROH2A1, HMMR, MGME1, SNRNP40, XRCC5, SLBP, HAUS8, KIF15, PKMYT1, MYBPC2, POLE2, NCAPD3, POLD3, SCN5A, EXOSC10, MTHFD1, MTBP, DMBT1, SNRPA, PPP1CA, CGN, NOP56, FOXRED1,
SHMT1, ERCC6L, NLE1, IL2RB, DNAJC9, HMCES, GRK6, MYO5C, TUBA1C, PGAM5, KCNG3, KIF24, EMID1, RPS6KA1, FANCA, HNRNPC, MCM4, CDCA3, NOC4L, NUP155, RACK1, PPM1G, SOX15, YWHAE, USP18,
PRIM1, HELLS, NEIL3, CSTF2, NELFCD, MAD2L1, RFC2, PAICS, DSN1, CCT7, KIF23, CDC7, H2AZ1, IFIT3, SH3BP1, NUP88, ELAC2, HPCAL4, PRPF31, PNPT1, GINS2, BRME1, FBXO5, POLD2, ETV4,
RABL6, DYNC2I2, GAPDH, RPA2, CACNG6, IDH3B, LARGE2, PSRC1, ALYREF, LMNB1, ATAD2, NRM, CCHCR1, ZNF530, CKMT1B, APEX2, EZR, TOP2A, PARP1, DLGAP5, TTF2, MCIDAS, AURKA, ARRB2, CDC6,
DDX19B, PRMT1, AIF1L, RP11-872D17.8, RBM42, IFIT1, TESMIN, CKAP2, RANBP1, HROB, ARAP2, CDK5RAP1, TUFM, HNRNPL, RAD51AP1, DENND1C, KIF18A, SRSF2, NDUFV1, STARD8, NDC80, RAE1, CHTF18, DRD2, NSD2

Transcription factor: MYBL2 (MYB proto-oncogene like 2)
